# IMP dehydrogenase activity

Organism: Escherichia coli K-12
Source: Gene Ontology annotations
Aspect: molecular function
Evidence codes: IBA biological aspect of ancestor; IDA direct assay; IEA electronic annotation

Catalysis of the reaction: inosine 5'-phosphate + NAD+ + H2O = xanthosine 5'-phosphate + NADH + H+.

Genes annotated directly (1):
- guaB (inosine 5'-monophosphate dehydrogenase): enables, IDA PMID:44191; IEA; IBA

Identifier: GO:0003938
Parent terms: is a oxidoreductase activity, acting on the CH-OH group of donors, NAD or NADP as acceptor
